Organism: Homo sapiens
Source: Harmonizome dataset ENCODE Transcription Factor Targets (part 3 of 4)
Set type: transcription factor
Association: target gene-transcription factor associations by binding of transcription factor near transcription start site of gene
Measurement: transcription factor DNA-binding by ChIP-seq

Genes, continued:
KMT2C, GOLPH3, MTSS1, FXR2, HEBP2, PODXL2, ALKAL2, FNTA, C8orf48, GPX3, CEP164, PFKFB4, C1orf52, C15orf61, OPA1, KMT2E, CALR3, MFHAS1, KLHL35, CALHM6, JADE1, IFT52, FAM222B, EPG5, MIR3197,
ALDH1B1, MIR3648-1, APBB2, GBX2, DPM2, IRF2BP1, ASNS, CALHM5, EMSY, MCPH1, EMC1, LGALS17A, GSTT1, DNASE1L1, LGALS9, FLT3, MIR193B, HTR1E, PAFAH1B2, FABP1, INTU, HS3ST5, BLMH, ATP2A2, NCAM2,
BCL10, B9D2, PIMREG, DNAJC25, KL, ARID1A, OPRM1, GMFB, TLE5, METTL6, PARN, CIAO2B, BMP2K, ENHO, MEGF11, GPRIN1, ABRACL, LAMTOR3, GRM5, N4BP1, MIR3180-1, MIR3928, AGO3, NEK9, NFX1,
GLT8D2, IFFO2, EEF1D, DNALI1, CMTM4, CHMP4C, MOB1A, MTNR1A, OTOP3, ATP5F1A, DHX29, GID4, C1QL1, PMPCB, LOC388242, COPZ2, HRAS, MTF2, MRPS28, PNMT, CDCA2, NUDT2, ATP2C2, MYO6, ACOT7,
AHSA1, GYPC, MALT1, CKAP5, P2RX1, KLC3, GSTZ1, ARHGEF12, FDXR, EPN1, CSGALNACT2, ALCAM, BARX1, GTPBP6, IFT122, EXPH5, PON3, MACIR, MSX2, JRK, LOC283731, LENG1, LOC284865, MIR425, GOLT1A,
GPR180, JUNB, MIR548H2, PANK2, EEF2, METTL5, GCSH, BOLA2, ERAL1, LPCAT3, POLR2K, AZGP1P1, CKAP2, ARF1, HTR1B, ACOT2, CDKN2B-AS1, CDH26, C20orf204, C10orf71, KCTD6, MX2, GFOD1, MIR589, MAGED4,
MED15, NOTCH1, OR6P1, MCRS1, TSLIG3C, CXADR, DPP4, POLI, DGCR2, MAP4, NXPH4, BRD7, ELOF1, LOC389332, MYB, GPR19, NUDC, ENKUR, HOXC13, GPR132, FUT4, CRNDE, POLG, GTF2IRD1, GSX2,
CARNS1, ACAD10, FRAS1, CNTN1, MT1H, CYP4F12, MUL1, IGFALS, FBXO2, FGF2, DDX39B, NFYC, CNEP1R1, ESPN, LIPM, JPT2, GTF2H4, CDK20, BEGAIN, LINC01555, ADD1, CRISPLD2, ADIRF, FBXL8, HAP1,
CAPZA1, KIAA0513, KDR, HEYL, ORC4, NEK1, CENPBD1P, PAK5, B3GAT3, APIP, DUSP16, LOC100507250, PDE9A, DNAJC3, MCIDAS, CLN6, MIR4767, HYI, CHRNA9, MMP17, DNMT1, PI4K2B, COL16A1, NIFK, DLEC1,
COL4A3, BCHE, ASB15, HOMER3, NDRG1, GK5, COL1A2, NISCH, GABRB3, MAPK1IP1L, FBLN7, FGFBP3, ASXL3, MTRNR2L6, ANKRD36, DIABLO, DESI1, ARHGAP26, BBS9, LOC284395, ENTPD1, CPAMD8, MTMR9, CCL15, PLD5,
MVB12B, NAA50, CDC5L, OSGIN2, BMP6, MIS12, PLAGL1, MTMR14, EVI5L, CCNDBP1, MTERF3, AMDHD1, NRG3, CLMP, PIGC, LYSMD4, MAP3K7, CCDC87, LOC100130451, CCDC15, RTRAF, CRHR2, FIBCD1, LAMP3, PIK3CA,
HROB, IL4, C2CD4C, CDC42SE2, COL13A1, CLCC1, ARMC10, WASHC2C, LINC00222, CSRNP1, ID1, FANCD2, OR4F16, KTN1-AS1, LARP7, CCDC25, FYTTD1, CRMA, GBF1, CSRNP2, GRIK2, FAM32A, API5, KIF21B, EHBP1L1,
MIR4729, GLMN, P4HA1, TMEM267, MFAP4, LRRN4, IL36A, GAS5, MIR4712, GIMAP4, BRD8, RFLNB, HSF2, NPY5R, FGF20, ELL3, CHST13, GPR137B, MEGF10, MSRB2, ARF4, PLRG1, OSBP, CALM2, CD68,
SGF29, MTRF1, LRRC23, ALG6, FGF4, AP1G2, MMP15, ARHGEF26, FKBP1A-SDCBP2, POLR2A, CES3, ATP6AP1, AMACR, DMTF1, CCND2, N4BP2L2, FIRRM, DGCR5, STN1, DNASE1, DNAJC4, MEX3A, GBP6, MRPL58, HMGXB3,
NRSN1, H2BC15, CARD6, LIPE, HARS1, GUK1, LOC100506713, DLEU7, IL9R, LRRC4, DLG5, CSNK2A3, ATP6V1F, ATP5F1D, KLF13, GPN1, MIR623, ABCC10, BCL2L15, LRRC4C, ATP6V1B2, KPTN, PALS2, IFT38, CKS1B,
OVOL2, AIDA, DLG4, BAHCC1, ADCK2, NLN, BIN2, GUSBP1, MECR, LINC01551, EPDR1, ALG12, LINC00479, MCOLN2, INPP5F, PMS2, MARCHF9, BEX1, PABIR2, GIGYF2, MYORG, ESS2, CNDP2, COLGALT2, ATP7B,
E2F3, FRY, MRPS34, KLHL10, L1CAM, NAMPT, PATL1, DNM1P46, ABCD1, NSG1, PIGV, HLA-DRA, CCDC157, CDKN2A, ARL13B, ATP6AP2, CSNK2A1, ENPP5, EPHB4, PNPLA6, NAT16, FOXA3, CSK, DNAJB6, MIR100HG,
ADAM17, LOC283683, MIR17, NKX6-3, DIPK1A, LINC00685, FCRL1, FIG4, HLTF, HNRNPAB, ADAMTS12, ATP6V0CP3, CAMKK1, RETREG1, CNTFR, PLD1, HDAC4, FAM114A1, AFF4, IPO13, ISOC1, GRWD1, ABR, IP6K2, ELK1,
OSBP2, CCDC142, NRGN, GPR101, NFU1, MRPL35, LOC643387, OTP, DPPA4, DOLK, NVL, MNAT1, LINC00862, DLX2, NT5C3B, CALD1, BRICD5, GYG1, EXOC3L1, HNRNPH3, HLF, MGC72080, NARS1, MOGS, MIS18BP1,
MOAP1, KDM7A, CHST10, LRRK1, NID1, ARFGEF1, PAX2, HOXA10-HOXA9, KISS1R, NF1, IMP3, CFAP68, POU4F3, GLTP, HOXB4, LINGO3, MPV17L, MIR3939, DHX34, PLXNA1, HADH, CST6, BTF3L4, HCFC1, OTUD5,
FN1, CAMK2G, GALNT7, CFAP52, MIR3666, MAP4K5, GNB3, BTBD1, NECAB3, FBN3, ELAPOR1, AEBP2, MRPL44, MIR4664, ATF7, MIR31HG, LAPTM4A, MYO1B, C1R, MIR4678, ARHGAP4, LY6G6F, PLCB3, DTWD2, NEIL1,
MPHOSPH6, MED13, NUMA1, FRS2, LCLAT1, IFI44, ACSM2B, CENPI, MUC12, CCNT2, FBXL12, DDX41, DOCK6, HOXB7, CDAN1, GET3, FCF1, ADM5, CKLF, PLXND1, RUMY1, GIT1, KAZALD1, NCKAP1L, ADAMTS16,
GSPT1, MTMR4, SLC75A1, CORO1C, MAK16, PRMT2IP, KCTD7, AARS1, MYO9B, GPHRB, NOLC1, LHX3, INPP5J, JAK1, MIR424, GSTA4, ANO9, PDGFRB, ECPAS, BRF1, LRRC3C, FBXO16, FAM86EP, KTN1, FLAD1,
CD5L, POLR3D, PLSCR4, MASP1, KNDC1, MAVS, PCDH7, CD5, ING1, DIXDC1, MIR3158-2, FBXL16, HMGB1, DGCR6L, CD2BP2, MME, MMP19, DBR1, CNTN4, HSD17B8, MIR181C, CHD8, FBXW8, ANKRD36BP2, NPDC1,
GOPC, BRSK1, COBL, BLK, NSMCE1, SACK1H, BPHL, NR1H2, MPIG6B, GCKR, MYO15A, AGTPBP1, LIMD1, BNC1, H2BC9, PCED1A, NR2F1, CLOCK, CCDC120, AHR, DHCR24, IL12RB2, FAM50B, DIS3, OR1E1,
MLLT1, MRE11, DOLPP1, MATN2, MPI, CHRND, EHBP1, ADGRL2, FGD1, DUX4L7, CRISPLD1, TMEM131L, LCMT2, POLR1B, KEAP1, ADAMTSL4, HMGCS1, BEAN1, AMN, ARL4D, NPRL2, H4C8, CD300A, CHAF1B, NUDT13,
LOC440461, EMX2OS, PPARGC1A, DDX19A, CHPF, FBXO28, MEST, LSM5, PARPBP, ARRDC1-AS1, CARMIL1, HAVCR1, ORC3, LMOD1, COQ5, B3GNT1, FJX1, PADI2, ITLN1, H2BC5, LCOR, NDUFAF7, MIR4783, EBNA1BP2, CAB39,
HPGDS, GADL1, LMAN1, HCK, KATNB1, METTL4, SHTN1, GPHA2, HS3ST2, CAMSAP3, TEPSIN, MBTPS1, NEURL1B, GALNT3, GAREM1, CFI, LOC100288069, DUX4L4, C2CD2, GOLM1, ATPAF1, PDLIM7, NOL12, NUDT15, APRT,
PICK1, NR1H4, LOXL3, CBFA2T2, MARCHF2, MMP16, C1RL, TMEM132E-DT, MICAL1, INKA2, C22orf15, ENDOG, NR0B2, COL12A1, FBXO25, C8orf58, COL5A3, ADNP2, FKTN, DUSP2, PHYHIP, HPGD, PDE4B, LOC100287944, GDPD1,
ASB4, HSD17B2, ECT2L, NECAP2, DNASE2, CD80, DCLK1, MGC16275, MIR1248, HYAL3, PAXBP1, KIF16B, POLR3B, AKNA, C20orf144, KIF11, JMY, AMMECR1L, PEX13, PNPLA2, ARHGEF25, ARPP19, KCNIP2, PHF7, GLA,
FOCAD, PLEKHG3, CYGB, CD86, APP, PKD1, DHRS13, BDH2, BOD1, LOC374443, C4orf36, ATP13A3, CPSF1, CFAP74, CCNL1, KIF14, PLCE1, FAM199X, EXOC3-AS1, LOC644145, DHRS12, LY6E-DT, MCMBP, CNKSR2, HECA,
MATCAP2, IL2RG, PABPC1L, ANKRD28, LRP3, FRRS1, NINJ1, CS, PIP5K1A, LBX1, PDLIM3, IMPA2, F7, PILRA, CCDC88B, DNAJC28, ANKRD24, CCNQP1, CST3, FSAF1, NAB2, MIR4429, HPX, EPS8L2, GRPR,
CCDC163, PLAG1, FABP6, CEBPA, FAM53B, ATOH8, EGLN2, KIRREL3-AS3, GBX1, ASB13, LRFN5, LMTK2, ARHGAP27P1, GOLGA8A, PDLIM5, NUMB, P2RY6, LOC100128076, MOV10, MIR3150B, ENTPD2, NOP14, ADAMTS9-AS2, FAM110B, MYO9A,
HPSE, HGFAC, CDR2L, G2E3, FAM81B, ADORA1, PITPNM3, AGO2, IL1RAPL2, ERCC2, NENF, KHDC4, GLOD4, NMT2, ACSM2A, DUSP19, GADD45A, GDPD4, BTBD10, FAM174B, NCF2, ACOT11, HACD4, CYP3A43, BTNL2,
CR1L, BTG1, ABCB9, MIR4434, NAP1L4, CHTF18, DYRK2, KPNA1, PLPPR4, PAQR5, CCDC112, CATSPERB, OR4C46, PINK1, ACVR2B, CELSR3, EIF2AK4, CDH9, ACP1, FCHO1, JMJD7-PLA2G4B, MAGT1, GFM1, KHDRBS2, MLLT3,
CYLD, BAALC, ANXA3, MIR3175, KCNA1, DOK5, KPNA5, PHF10, DIRAS2, ANKRD63, ISM2, NAPA, ADAMTS8, MIR22, ACRBP, ESRP1, DAD1, ATP11B, MPP3, FBXO22, MYC, CCNG1, RBIS, KLHL32, ANKMY1,
CSF3, KCNA3, GSTCD, CACFD1, MIR1245A, BAG3, ALDOA, LOC100506746, C10orf55, BCL6B, PHAF1, PBX1, CACNA1G, DUSP3, MRPL1, FASTK, PCNX3, HSPA9, PDE1C, CALML4, GPRC5C, ERO1A, CEBPZ, LOC100132781, ENOPH1,
POLE, LETM1, AKR1C1, PARD3B, LOC100129046, GEMIN4, MTF1, GPATCH8, NPAS2, GPR160, DECR1, CGN, MAB21L4, FRMD6-AS1, NLRP1, MERTK, FGF14-IT1, ASAP2, IFITM10, FIGN, FCMR, MIR4522, ZNF875, CITED4, CBX3P2,
MIR1184-2, KAT8, MMP25, MAP2K3, ODC1, KCNIP4, GNB2, IGF1R, EXTL3, CHGB, MIR450A2, DLL1, PLAA, CLCN5, SHLD2, ACSL1, MPC2, FTCD, ARHGAP8, MPZL3, LY6K, INPP5D, HES4, CLMB, LCA5L,
POFUT3, CXCL12, FAM131B, HNRNPC, CTSB, CHST3, GPHN, ENO3, EVC, SNHG29, GATA5, KIF26B, GGA2, MRPL14, PIK3R5, ESF1, HS1BP3, LOC100506023, ADAMTS2, CIT, C20orf141, CC2D1A, ABCC4, IFIT5, NBN,
DONSON, CHDH, IPPK, CRIP2, ANKS1B, CLEC17A, OMA1, BUB1B, PACRGL, MLLT10, CHCHD3, MIR4323, PEX6, EPB41L4B, HIPK1, NDUFC1, FILIP1, ABCC6P2, CLPTM1, HOXC10, AKAP14, BKGD, MRPL27, GIMAP1, DDX27,
PLA2G10, MIR128-2, TENT5C, ARL15, IMPDH2, DTWD1, CDC27, DHX33, C22orf39, LOC645434, H3C15, NASP, ELMOD3, AKAP12, NME1, FBXO40, DYNC2LI1, ARID4A, EHMT1, MAPK15, MSMO1, DUSP10, CEP350, MND1, MCEE,
CRYBG1, FECH, PGLS, COL4A5, MIR2276, ADRB2, MGST3, AARS2, LRP12, HCG25, TASOR, CSMD3, PCF11, ERGIC2, MIR638, CCDC18, FITM2, PHACTR4, MRPL43, ELANE, MRPL39, ENGASE, DBIL5P, ADAMTS6, MIR4795,
NFIX, H2AZ2, ABCA1, POLR2H, GLRA2, IHH, NEU4, LRRC34, KCNA5, PPCS, C19orf53, BTAF1, PMEL, MIR3651, GRM4, POLE4, CDKL1, CYP27A1, NPPA-AS1, CAMLG, DALRD3, ARHGEF1, MMADHC, ASTE1, NMUR1,
LOC284023, HSPA5, CLCN6, ATAD5, CECR7, NDUFAF2, C2orf76, MRPL36, COG4, ORMDL1, CHD7, LY75-CD302, LRBA, FAXDC2, MYRF, OAS2, MARK3, CRYGN, DENND4A, C19orf44, PAPOLA, KLRC3, OSR2, EYA4, ATP6V1G1,
DCAF16, FGD3, ARB2A, MLX, GABRA3, FBXO46, LYSMD3, CASP4, MAFG, ANTKMT, MIR143, FTX, PPFIBP1, TCIM, PAM16, CLASP2, ABCG5, SLC67A2, OLIG2, FHAD1, NCOA5, COX5B, EMC9, NXPH2, KCTD2,
CYP1A1, GALK2, LOC283922, ACOX3, HIF1A-AS2, NDUFA9, ERVFRD-1, KRT19, CYC1, MOB3A, MTHFSD, FHL3, CAST, EHD3, NPW, PID1, EPC1, AFG3L2, AUNIP, GSTK1, ASAH2B, MORN5, C7orf25, PLXNB3, HCAR2,
JMJD7, MSH5, GPRC5B, CARS2, EPHA2, RIGI, WASHC2A, ASGR1, FCHSD1, POLR1D, PAN2, POLL, ABCB7, LZIC, DPY19L3, MRGPRG-AS1, HAPLN1, INCA1, DENND6A, OR2A14, CACNA2D3, COA4, GOLGA6D, CASS4, KCNJ6,
CCNB1IP1, MIR320A, GOLIM4, GPRASP2, SLC60A2, MIR4716, HASPIN, GLRX, ACAD11, FAM171B, FAM227B, GOLGA6L5P, CASKIN2, LOC100505658, ACTL6A, MT1M, HCFC1R1, MIR4461, IFNAR1, LEFTY1, KCNQ5, GOLGA6C, BAALC-AS2, MEA1, CDK19,
KLHL11, MIR30D, COPA, MSC, MIR125B2, ACADSB, ALG3, MKKS, MARCHF11, BOK-AS1, GSTM1, OASL, BTBD6, CCR3, C2orf81, CDK11B, EMG1, FAM149A, MIR4732, PGCKA1, KLLN, DGKK, H4C16, LOC100130691, MTDH,
CARTPT, CA10, ANKRD30BL, DDX47, LINC00112, MRPL40, CEP170, LOC220729, CDKN2C, MIR3199-2, OTUD6B, FLJ45079, C1orf87, F2, POP1, TAFA5, MUCL3, CFTR, CACNA1B, FSIP2, AFDN-DT, PLP2, CIB3, CIDEA, CCNE2,
PLPP7, AASS, MRAP2, BYSL, DKFZP434A062, ATP6V0E2, LAMTOR5, FAHD2A, MAP4K1, NRBP1, MLF2, C8orf34, MTHFD2L, ACTR8, PCMT1, EXOC2, KCNC1, CSKMT, COXFA4L3, NLGN3, GYG2, KANK2, MIR324, AKR1E2, MEF2B,
NPHP4, LYPLA1, PI4K2A, H1-5, DNAJC13, CEP43, CSAG1, NMRK2, ABT1, STUM, CD63, DOCK2, ARID1B, PPIAL4F, CAP2, MED23, HEATR5B, KDM3B, MIR766, NAP1L5, HGH1, MCRIP1, CDV3, C5orf52, PCBP1-AS1,
PDX1, KDM4B, INO80E, MT1X, HOXC8, ADAM10, MYO1F, ADGB, FUS, NPY, OSM, CLXN, EPSTI1, LOC100133091, ACVR1B, GIN1, MRPL37, EPO, CNIH1, POMT2, DUSP18, DNAJA1, LOC643770, GBP5, BNIP3,
NALF2, FASN, KCTD20, MYOF, B3GALT2, ATP8B2, HPCAL1, OLFML2B, IFT25, AFDN, MIR106A, GDPD2, DMC1, EFCAB11, ATP5MG, GGA1, ITCH, GGNBP1, OCEL1, LMF2, IFI44L, C15orf40, GXYLT1, CIB4, PCDH15,
ANKRD20A3P, C16orf90, KAT14, HNRNPD, CHRDL2, FBF1, BCS1L, APEX2, KRT10, FAM50A, PLGRKT, EVX2, MDM2, DUSP5P1, CDRT15P3, FAM110A, GLRA4, CHP2, LMO4, MAEA, ARHGAP9, BET1, ZNF22-AS1, ARFGEF2, GSN,
EMB, PDGFA, FBXW5, GPR63, MIIP, GPRIN3, DSP, HDHD5-AS1, MAGEA2, APAF1, PALD1, ATP8B3, CD69, FLJ30679, NHLRC2, MAGED1, MIR92A1, MIR4423, MED29, INSM2, LINC00475, CYP26B1, ATXN7L2, EBF4, NAALAD2,
KDM5C, PCDHAC1, ENTPD3, HACD3, FLOT2, KCNJ4, MIR935, HSPE1-MOB4, ITGA5, HIF1A, IL4R, NDE1, ACO2, LINC00472, CAPN7, ELF5, LINC00473, EFNB1, H2AX, LENG8, PGAP1, FAM120C, L3MBTL3, DTX3L, CHRNB2,
IGFL4, MRPL49, ENPP1, LOC100128164, GOLGA4, HIVEP2, ANO7, MIR4277, MIR3064, HAUS3, FSTL4, NKX2-2, PKNOX1, MLST8, DOCK10, KDM5D, DNMBP, KLHL13, DBNDD2, NAGK, NHLRC3, BCAN, POLR2G, LINC03040, GHR,
LPAR1, MYL9, OPRD1, FSCN1, OXLD1, CRYL1, ATP6V0D1, MCM2, PLCG2, ABCF2, LASP1, L3HYPDH, NDRG4, MIB2, KCNK13, CAMP, FAM86HP, ESRG, APOA2, CTBS, LOC91450, FKBPL, ANKLE2, INPP1, KLHL33,
NHLRC4, C2CD4B, LRRC38, C11orf71, BBS1, BAZ2A, FGF13, CCDC144BP, MRPL22, NRADDP, CSNK1G2, MLEC, RUBCNL, PLSCR1, GLB1, GMNN, HUWE1, MIR933, CHMP2B, DNAH11, CIPC, LAGE3, NALF1, ALOX15P1, EID2,
EEF2K, FAM138D, MIR3663, FAM3A, CACTIN, NCOA2, GOLGA6B, MIR4687, HARBI1, IFT172, ALKBH4, APEX1, CD82, POLR2J3, MGME1, ADCY3, MED24, MIA3, LONP2, EPC2, DARS1, KCNN1, POU3F2, LINC00426, GLIPR1,
MAN2B2, ARHGAP24, TMEM268, CNOT6, HSD17B7, GBP3, INTS7, FAM171A2, FAM161B, LOC100132215, CSDE1, LINC00466, DYRK1A, IL40, PDSS2, CFAP100, PKP3, NR1I2, CEP95, CDC42BPG, MIR504, FAM27C, CMPK1, FAM229B, NTNG1,
PIGS, MCM3AP-AS1, EXOC3, PCNX1, CDCA4, PLCD3, FGFR3, POT1, LOC100379224, NIP7, GOLGB1, EXOSC6, ARHGAP23, C5orf15, MIR3178, LIMK1, MRPL3, ASB8, LOC613037, FHIT, LOC439994, MAP3K15, ISG20L2, DBF4, DCPS,
CLSPN, TMT1A, EGOT, LINC01547, NXPH1, OAZ1, CFAP20, INSYN1, DNAAF6, GORAB, PACRG, MCAM, H2AC17, C1RL-AS1, CYRIA, AP1G1, FAM89A, CREBZF, ALG14, GART, PARP3, NDST3, NFIA, LSR, CFAP97D1,
GAS1, LOC286190, FLJ36777, HDLBP, LOC652276, PBDC1, KIAA1586, ARRDC4, PRDM10-DT, COQ8B, MIR302A, ADORA2B, KAT5, APH1A, ADPRM, NDN, CHRNA3, PLXNB2, LOC401463, CRX, HOXC6, AP3D1, CRB2, ASB9P1, LOC441601,
ARGLU1, GATA4, COXFA4L2, PIGP, EHMT2, LOC728752, POM121L2, KIF3A, OSGEP, NAPEPLD, MYADM, FSCN2, ILKAP, CENPP, FARSA, CSPG4, GOLM2, LOC440700, PAF1, C6orf136, GAD2, PCDH9, CENATAC, LYPD6, EVI2A,
MFNG, NOVA2, CACNB1, AKAP17A, CCDC122, ARL9, MATR3, BTN2A2, NTSR2, FBXO42, MOXD1, FBN1, LTB4R, CDC14A, LCP2, PHF19, EPHX3, GREM1, LINC00294, MTCL1, ATG13, LOC643201, LOC151484, HNRNPA3, PDCD5,
NIM1K, DDOST, CIROZ, OAZ3, HEXA-AS1, FGF7P6, OGG1, FAHD1, GLOD5, DHDDS, KRT8, LBH, MXRA5, ABHD4, HSD11B2, CIRBP-AS1, FAM78B, LOC284009, GANC, KIF5C, NOA1, NGB, CNN1, MAZ, KCNH2,
ASTL, CPS1, CMPK2, ISOC2, MIR3198-2, LRCH2, CPOX, OGDH, MIR4529, MMAB, FAF2, POLK, NCK2, NUDT7, CINP, MIR4698, HHIPL1, GJB2, GRIA2, DRC7, ART5, CNBD2, EIF3A, CREB3L1, CHRDL1,
MST1L, HMGN1, MPST, MED22, P2RY11, MTSS2, CDC20B, MAP7, FBXO15, LAMC2, C1orf21, CCHCR1, CMC1, MYCL, GRIK1, PIGM, METTL2A, MIR19B2, ICAM1, MTERF1, ARHGDIG, NCLN, GAS2L3, NBR1, SLEAR,
CD40, LYPD1, MIR3940, MIR572, MCL1, HIBADH, MLNR, CNTNAP1, MAP2K7, C4orf51, IRF7, NIPAL2, CRIPT, EEF1E1, LOC646999, GNG4, MET, EXOSC10, GIMAP8, PFDN1, MBP, NCAPH2, FAM120B, DBNL, INO80B,
FNDC3B, MIR3179-2, NFYA, PLEKHO2, LOC257396, KLF4, FARP2, ACSL6, MRPL2, EPCAM, KNSTRN, PDS5A, C5orf58, FNDC11, LTBP3, CTDSP2, FAM185A, MIR3677, APMAP, NDUFS6, NTRK2, GLT8D1, BHLHE41, MAST2, DNAAF3,
NEUROD4, HJURP, KCTD12, NMNAT2, PCDH12, HOXD1, INPPL1, IFNAR2, GALM, EFCAB8, LOC100128398, PNRC1, GOLGA7, GNA14, ORMDL3, MIR561, AUTS2, CYB561, LINC00229, ACVR2A, CBS, NOMO2, BUB3, CRAMP1, GPATCH2,
MBD1, POMK, MAP3K4, GGT5, NAXE, H2AC6, CPTP, CD320, NR2F2, MAT2B, CSTPP1, FSTL3, PAN3, PCDHA2, HTR2A, GARS1, MICALL2, LOC441666, NUP35, LPAR3, PKMYT1, CACNG4, GABPB2, CCL20, TSLIG2,
CEP290, GNAZ, BLNK, B4GALT7, MTCH2, ONECUT3, GSPT2, H2AC11, H4C11, NSDHL, DSC3, NUMBL, NLRC4, POLR2J, ASPM, CYB5R5, JOSD1, DLC1, CBLC, P2RY12, AQR, ADSS1, AKR1B1, GCFC2, LOX,
KRABD3, ARHGAP21, EFNA2, LOC644554, BLOC1S5, KLHL30, CPED1, CAV1, ELAVL1, MSL3B, DSCR9, POMGNT2, CAMTA2, NDUFB6, MIR3190, BRI3, NT5E, GSG1L, NEDD8-MDP1, DLST, DCLRE1C, GPSM1, B3GLCT, ITGB3, CDC42BPB,
GABRD, EPCIP-AS1, DGKH, ATPSCKMT, METRNL, PFAS, CCRL2, DEGS1, MYOM1, IL12A, PCDHGC3, G3BP2, CEP104, ATRIP, FGFR4, CCDC14, C5orf24, IQSEC3, TENT4B, ARRDC3, ACAN, ARHGAP33, MIA2, GTF2E2, MAN1B1,
CFAP44, LETMD1, MIR1245B, LOC648987, B9D1, CENPW, LOC200726, GRK5, KBTBD11, NUP205, MLH3, MRFAP1, ZNF473CR, ANXA2, LOC100506207, OTUB2, CNTNAP5, PLCL1, ITGB5, FSTL5, EIF5, PER3, FLJ37035, KLK4, IL2RB,
MCOLN3, CCDC167, BOLA2B, EEF1A2, KIF26A, FYCO1, B4GALNT4, NAPB, C5, ABL2, NCF4, KCNJ10, ELFN2, IQCN, DSEL, MLXIP, CACNA1S, NBPF1, MZT2B, BCLAF3, NANS, PGPEP1, NEK6, ARMCX2, CAMKV,
NOMO1, CBX8, CCDC85C, FADS1, NAGPA, CEBPE, MLH1, CCNQ, IGDCC3, KSR2, C12orf71, GFPT2, MIR1226, CHMP6, GCDH, GPAT3, AP4S1, CFAP95, DOK4, ZBED11, MDN1, HTR7P1, DNLZ, CCT3, PCYT2,
ADAT3, BRD1, PIGN, C1QL3, C9orf85, PCDHGB1, POMGNT1, NHLRC1, C18orf63, CACNA1A, IFRD2, PLEKHG6, GTF3C2, CITED2, CALHM2, MIR3143, MXD4, PJA1, E2F2, ALG11, CLK3, PLOD1, NQO1, ZBED8L, MIR4692,
HSD11B1L, CITED1, ECEL1P2, EEA1, MIR4784, ATP5MF, HEATR4, TMEM94, PLXNB1, NOS1, CALCR, GSTT2B, DDX46, LINC00324, PLAGL2, ELF1, EFTUD2, ERBB2, LSG1, ANKRD20A5P, CCDC78, HGS, BOC, RIDA, PHETA1,
GAL3ST4, AJAP1, BRAT1, ADAMTS15, DPP8, CPEB3, CORO1B, ADK, BRAP, CHMP4A, CYP51A1, APOL1, PKP1, BORCS8-MEF2B, FZD6, LPIN3, ARMC1, PDE12, MIR1281, KIFC2, HCG18, RMP64, BCAP29, FERMT1, CRYBB2P1,
CPE, DNAJC6, MIR20A, NAT14, DUSP12, HOMER2, NNAT, EIF2S3, RESF1, AP2B1, CCDC28B, CDKL4, HR, ASXL1, IPO7, LSM1, KMO, DAAM2, EML2, FRG1BP, MIR23B, COMT, CENPT, POLA2, PDZD7,
EVI2B, DHCR7, EIF4ENIF1, MMACHC, GPR61, POU4F2, KIAA0408, KCND2, NDUFB2, LOC100289230, AKAP9, KIAA0319, CFAP210, CASD1, MIR3652, PPP3CA-DT, BSDC1, GALNT10, DENND10, MTHFR, BACE1, MANEAL, PLEKHO1, P2RX6, ANP32B,
C1QC, CEP63, GNA11, NKD2, IFT22, MPPED1, MIR210, SNHG32, MAMLD1, MAP1B, BCL2L1, NDUFA5, DMXL1, PEX39, DNAJA2, ATXN7, POLR3F, MOSPD1, BCL3, KCNQ1, LHX1, DZIP1, ITGA1, COPRS, EIF3M,
NDUFA10, MIR4521, DENND1A, NUDCD2, MDH1, NUAK2, POGZ, FBLN5, CPEB4, LMO1, DYNLRB2, AGPAT2, TEDC2, PCYOX1, PDGFC, ESPL1, HOXB9, MAB21L3, CARINH, ANXA2R, FREM2, HLA-DOB, EXOC3L4, GALNS, ASB9,
DCUN1D1, GPR171, MIR142, BMS1P4, DUX4L6, KCP, AP3B1, GRINA, ENTPD8, PICALM, JCAD, PLPPR3, DNAJC8, KDM6B, ATOSB, CDKN2AIP, ERBB4, NOVA1, LOC283856, NRN1L, MIR124-3, PEF1, MIR1227, PCDHGB6, ARRDC1,
EEIG1, INTS1, C3orf70, CASP2, LGALS7, CCN1, HCN3, CASP8, C14orf132, PCBP1, AGBL3, MRNIP, DRD1, H3C3, ARMC8, IER5L, LLPH, JRKL, APOC3, MARCKSL1, CHKB-CPT1B, PCDHA13, MAD1L1, PHOSPHO2, PANX2,
CDC42EP4, MILR1, DLX5, PKP4, CLIC3, H2BC6, DNAJC11, GTF2F1, AGT, PKNOX2, MCC, MRPS10, AKAP19, BDP1, P2RY1, GTF2H3, PGRMC1, NKX2-5, HSPH1, C1orf116, UTP4, GNPDA2, MLKL, POR, FAAP100,
LTBP4, NXN, DCTN4, CCR4, ATP2C1, PLD4, NOL11, PLXNA2, NAF1, MXRA7, ANGPT2, EFHB, IL24, FBXO30, FGF22, BLVRA, COX7A2, HEATR1, LINS1, LOC100133315, METTL1, BRPF1, FLNA, C1orf198, ACTR3,
PERP, ARF3, FAM43A, KIFAP3, LOC100506314, PKD1P1, ADAM9, MIR3687-1, ICA1L, NUDT17, BMP7, AGMAT, DTX2, NOB1, FKBP7, ADM2, H4C12, AKR7A3, NR2C1, P2RX5, MYADML2, PLEKHA3, C5orf34, FLRT3, MELTF-AS1,
ASCL2, EPS15L1, KIF6, EGR3, DCTN6, DUSP28, DHRS7, BCOR, NDNF, MS4A7, BEST1, FUCA1, ADCY9, GRM1, LGALS8, KPNA6, MIR648, PLK2, PLEKHA5, MCUR1, COPS8, ANKHD1, DNAAF4, DYDC2, ALOXE3,
NAA40, HYLS1, MIR658, MAP6D1, LINC00273, NEK8, HAUS5, LNP1, OR4F21, MIR3529, ECEL1, GNG11, KITLG, MANEA, MRPL54, DPP9, MACROH2A2, ABCA11P, CAMK1D, DNPEP, LUZP1, GMPR2, EFCAB10, IP6K1, GOT2,
LRRC49, PON2, LOC729970, NPY2R, GDPD3, ATP13A1, MIR4489, NR4A3, AIRE, TENT2, CAMKMT, HAX1, GPR27, APLP1, ORC1, CASP10, ALLC, ALG9, NCOR2, FYB1, IL10, RTL10, C20orf96, NGF, MCAT,
PPFIA2, LOC100507217, BTBD17, H3C12, EFR3B, MTPAP, C2orf72, ALDH1A2, CCNA2, NRIP3, CFAP70, QTMAN, NMT1, OPN3, NSUN5P2, ASCL1, FANCM, MYNN, TRIR, HELZ, EPPK1, LAMB1, CIMIP6, MAGI1, COASY,
CDIPT, PLEKHM2, FLJ21408, DHX8, LOC148709, PLD3, PCK1, ISG15, LOC646626, IDH1, GH1, G6PC1, MMP2, AHCTF1, BIK, PBX3, NUB1, KLB, PIEZO2, COL24A1, LOC100130417, GRPEL1, H1-0, CCNYL1, FBXL19,
EFHD1, KLF12, MIR3191, LBX2, GDNF, ATP1B3, KIF13B, COL2A1, CD74, FERMT2, NEUROG3, ETFRF1, ARRB2, NDUFA6, IBA57, HSPA14, POU2F3, CRYZ, FUNDC2, PHYH, FXR1, CATSPERD, ILF3, DUX4L2, ARHGAP30,
EXD3, KIF27, CHRM4, OAS1, FBXO34, FADS3, CDHR1, ANO6, HPDL, CCDC138, ARHGEF39, TAFA4, NAA30, CDK5, CNKSR3, GPR75, ATG14, BTN3A1, WASHC5, NDUFB5, FAU, MEPCE, PNPLA4, POGLUT3, AHNAK2,
FAM157A, CTIF, ADRA2C, CMTM8, PDIA2, ITGAV, ELOVL2, PARP16, MIR3960, FAM66E, NPAS3, BSX, ESCO1, AIG1, HDAC1, LOC100132111, LAMA1, CLDN12, BMS1P1, MYF6, GFM2, LOC100288974, ADCK1, GRAMD2B, B3GALT4,
AKAP8L, DHRS4, MFF, KSR1, POLM, PAPSS1, DNAI7, MIR4526, MIR4683, MED17, PENK, PRECSIT, MCM4, EXOC7, CCDC184, GABRG2, ASL, ASRGL1, H6PD, MTMR7, DNAH3, GAP43, LRG1, AFAP1, DDHD1,
CYP24A1, PARP10, DIPK1C, BSCL2, HERPUD2, MT1L, COQ8A, PLA2G7, LINC02897, GULP1, EAF2, PCCB, MED9, AOX1, PEMT, DRC2, NUDCD3, AP3M1, ATAD2, MUC1, PCGF3, LOC284648, GDF15, ITPRIPL2, CDK6,
BAG4, EIF3E, FBXL4, ATG4D, HDIP1, MAPKAPK3, NUP210, ENAH, AK4, ADGRB2, MIMT1, FGF17, FOXG1, MARCHF6, GRN, KCNT2, MIR19A, CTSF, GNG3, MRI1, FAM219B, PLEK, MEN1, ARL8B, PCDHGC5,
BRMS1L, FAM117A, FNDC1, GUSBP11, COLCA1, H4C13, TOGARAM1, BCKDK, LOC100134868, GPR88, NUP214, GPR146, GNB1L, GABRB1, GON7, QNG1, LOC100507053, GCSAM, COPS6, ACBD7, IL11, DIRAS1, AP5Z1, ALDH7A1, CORO6,
COG2, LINC00184, RIPOR2, B3GNT7, NRSN2, MYG1, GTF2A1, LRRC75A, OCLN, ODF2L, GPR34, HSD17B10, MFAP1, LOC400927, CRLF1, DNAJC30, PPIB, DPM3, MIR769, PMS2P3, CD1D, MED25, MIR302D, ADD2, PDIA6,
NCMAP, CEP44, KLHDC7A, INAFM1, CYFIP2, CACNG3, BIN3, AFF3, BTBD2, EIF5B, LOC100505767, FAM193B, DIO1, COA3, CCDC30, AQP11, KDM2A, GPATCH1, FLI1, MIR3650, NEK2, MIR1-1HG, CDC45, PIK3AP1, CDK17,
GATC, KANSL3, LINC00160, CTSC, LINC02817, CCL25, HOXC12, DDX25, MOB1B, ETV3, EDEM1, OCIAD2, CLDND2, CACUL1, MIR4734, PAX6, FPGS, GALNT15, IRX1, EIF4E, PLXNC1, LOC100507577, C19orf81, HGSNAT, LPIN2,
GPX1, H4C6, KCNG1, H4C9, NDFIP1, PDCD10, PPARG, ATRAID, IRF9, BRD4, MATK, KRTDAP, H4C3, METTL15, ARMC2, PCLO, KIF9, NOP56, FUBP1, NEURL1, DUSP11, E2F1, BLOC1S6, FANCA, MIR126,
OLMALINC, GOLGA3, CFAP126, MYPOP, KCNMA1, MT2A, HARS2, ICAM3, MIR639, ENPP3, MYBL1, DPEP3, AHSP, FPGT-TNNI3K, SPMIP5, DNAJC21, CRACR2B, PHYHIPL, ABHD16A, C8orf44-SGK3, NDUFS3, LOC389247, C17orf100, KIAA0753, ACP2

Gene set: SIN3A
SIN3 transcription regulator family member A. The protein encoded by this gene is a transcriptional regulatory protein. It contains paired amphipathic helix (PAH) domains, which are important for protein-protein interactions and may mediate repression by the Mad-Max complex. [provided by RefSeq, Jul 2008] (NCBI Entrez Gene Database, 25942)
Link: http://www.ncbi.nlm.nih.gov/gene/25942
